# GO0030297 transmembrane receptor protein tyrosine kinase activator activity

Organism: Homo sapiens
Source: miEAA, miRWalk GO mature

microRNAs (2):
- hsa-miR-124-3p
- hsa-miR-335-5p
